dTDP-4-dehydrorhamnose 3,5-epimerase activity
Escherichia coli K-12, Gene Ontology annotations

Catalysis of the reaction: dTDP-4-dehydro-6-deoxy-alpha-D-glucose = dTDP-4-dehydro-6-deoxy-L-mannose.

Identifier: GO:0008830
Parent terms: is a racemase and epimerase activity, acting on carbohydrates and derivatives
Aspect: molecular function
Evidence codes: IBA biological aspect of ancestor; IEA electronic annotation; ISS sequence or structural similarity

Genes annotated directly (1):
- rfbC (dTDP-4-dehydrorhamnose 3,5-epimerase): enables, IEA; ISS; IBA
